Factor: HNRNPLL (heterogeneous nuclear ribonucleoprotein L like) (part 6 of 7)
Species: Homo sapiens
Database: GTRD 20.06
Method: at least one ChIP-seq meta-cluster of the factor in the promoter, -1000 to +100 bp from the transcription start site

Bound genes, continued:
UNC45A, RETREG3, PTGES, TOMM20P2, ENSG00000225446, CCDC85C, FAS, C1QL4, PPIB, COQ7-DT, ARHGEF3, MPDU1-AS1, FAM20C, AGO3, SCRN2, ENSG00000266865, ENSG00000236269, LOC101927414, HMGN3, DNAH12, RFNG, ATP9B, CCL20, SPTAN1, ERI3-IT1,
AC023078.1, SMARCC2, XNDC1N, HLA-E, RNF212, LINC01824, ENSG00000232200, DCPH1, ENSG00000205716, COPG2, CSE1L, ANTXRL, ACBD3, ENSG00000237301, NIPSNAP1, ANKRD36, ENSG00000246627, CT62, MTMR11, CD276, ZNF670, ANKRD13C-DT, ENSG00000236380, MAGI2-AS3, FYN,
SLC25A47, PDSS2, MYO7A, SYN2, ENSG00000226239, BIRC7, ADAM22, CRYBG3, TAFA4, AC104985.1, ENSG00000235010, MYOM3, MORC4, ARHGAP44, ZNF217, NEK10, ARL15, PNMA1, GPC5, DMGDH, LOC780529, ABCA11P, KRABD5, PRPH, CCDC71L,
RNU6-984P, CTNND2, PHLPP2, GRB7, ZNF22-AS1, BACC1, FAN1, ATP5MG, PSPC1, MIR3912, ENSG00000251483, C14orf119, ICAM3, PLEKHB1, SEPTIN3, SNHG29, HOXA10-AS, DGKI, ATP6V0A2, ENSG00000223804, DUSP14, TNS2-AS1, CCN2, MARCHF2, NDUFAF6,
ITIH1, RBMXL1, RNF139-DT, HAUS5, RAB3A, SDHAF1, HSD17B1-AS1, FILIP1L, ENSG00000170919, CYP1B1-AS1, HBZP1, DEPDC1-AS1, USP2-AS1, RCAN2-DT, ASB6, ENSG00000231031, LINC02608, AL118522.1, ZBTB3, SERINC3, ZNG1B, ENSG00000180867, TSEN2, ENSG00000263585, PIM1,
DDX39A, CWC25, PDCD6IPP2, SAMD13, LINC02766, CBL, EBNA1BP2, PDZD4, NDUFV1-DT, MIA3, ZNF136, UBP1, INKA1, TNFSF12-TNFSF13, STAG3L4, SLC60A2, TMEM170A, AC009097.3, FAM151B, NCKAP5, CTAGE16P, ENSG00000225975, KDM4B, INTS11, C2orf15,
SELENOM, ATP6V0E1, ARSG, CCNF, CPD, ZNF439, TIMM17A, RNF41, PKNOX2, GFM1, ENSG00000232909, LCP1, ENSG00000225447, KRT18P67, CCDC13-AS1, TTL, OSCAR, XIAPP3, AREG, TPPP, AC023389.1, TMEM176A, SEC23B, SPATA22, AC074032.1,
PFKFB3-AS1, CRTC3, TMEM39A, SLC9B1, AC005828.3, TMEM86A, PTPN6, LINC00244, DIPK1A, GRAMD1C, TPBG, OVOS2P, PRR36, LINC02610, ZC3H3, HSPE1, AKIP1, SHC4, MIR4672, SLC68A1, AC100835.1, KIF3C, VPS9D1-AS1, IL17RA, FAM241A,
DELE1, OASL2P, AGPAT4, LINC01833, AC025754.1, SAC3D1, KDELR1, PGM2, HNRNPUL2, ARRDC3-AS1, TUT7, DRC1, ZNF821, EHMT1, ADGRE5, FH, TMED8, PRM3, MINCR, CD74, TPTEP1, GPR17, AL133255.1, ZNF407-AS1, SIX3-AS1,
ENSG00000252839, ENSG00000255992, MRPL28, LCTL, INTS15, USP46-DT, TCL1B, MAP2K3, BARD1, TMA7B, APBA3, ENSG00000248235, ENSG00000283196, PGAP3, ENSG00000259363, AL022313.4, C16orf89, MIR5093, SKIC3, CDK7, OGDH, HSD17B7P2, UTP20, MRM3, THUMPD3,
ENSG00000246560, ARL6IP5, GPN3, NTAQ1, MTA2, TBC1D14, CITED2, EBF1, WBP4, ENSG00000272741, BTBD9, BRD4, ABAT, GLUD1P3, MOB3C, ULK4, RNF113A, KGD4, RAB33B, EME1, MIR1-1HG, MICALL1, SCAP, MIR4783, PPP6R3,
XRCC3, ZNF181, RBM15, C9, PHKG2, CBX4, MRNIP-DT, INCENP, PRKCA, ENSG00000235522, ENSG00000233246, MDGA1, VRK1, ENSG00000227376, GATC, PTMS, H3C9P, CAMTA1, ENSG00000234352, UVSSA, RNU6-911P, MICAL2, ENSG00000267001, ZNF569, RDX,
ENSG00000270761, MON2, NEURL2, APOC1, ZNF175, DNAJC28, VPS9D1, NXPH4, MCM3, MEX3C, YIPF7, XRCC5, DYNLL1, AL117348.1, ENSG00000258569, ENSG00000272273, HSPB1, CYP7B1, POFUT2, AL355075.4, ORC3, TENT4A, AC091965.1, CSTF2T, COMTD1,
RND3, STOX1, AURKAIP1, ENSG00000264300, HEATR3, SLC25A22, ALDH2, ENSG00000237879, ENSG00000233396, AC138512.1, MCM5, ZFP30, RFX3, AC007250.1, PTCD3, SCAF8, METRN, CNGA1, ZNF580, YJEFN3, AC009309.1, ORAI1, CASTOR1, IGFBP3, SAP30BP,
ENSG00000238279, ZMIZ1, EPHA3, HGS, AL513190.1, ZNF563, AC092675.2, ZBED6, RTTN, PPP6C, ZNF490, PDXP-DT, ENSG00000219891, LRR1, ENSG00000227766, GOLT1B, ZNF697, DPH5, SERPINB6, SSU72-AS1, CHD6, PLCD1, PDXP, POMGNT1, FFAR4,
EIF5A, TRIT1, GPD1, METTL5, SETD4, SCYL3, STX18-AS1, CCDC12, RGS8, TRIM37, ENSG00000261553, ENSG00000233825, KLHL8, CHMP2B, DCUN1D3, PTGER3, MAP7, ELMO1, AC118553.1, CDC42SE1, METTL4, PPP1R3E, TEKTIP1, CHPT1, ENPP6,
ZBTB1, NUPR1, TBC1D20, LNPK, ENSG00000249209, MYL11, ENSG00000263293, VTA1, BCS1L, ZNF627, ENSG00000267986, RMP64, MYL3, EGR4, VAV1, TBX10, FGF14-AS2, KIAA0513, ENSG00000262481, MUC6, NCS1, NOTCH4, SPI1, SFXN3, ENSG00000232298,
AHSG, TRIM39, LRP6, BEX2, NFIB, AC004825.2, PRDM6, MNX1-AS2, LSM12, ENSG00000261459, ST7L, MICALL2, TSPAN14, CTXN1, DGCR8, CPVL, ATP5PB, LINC02691, EEPD1, LINC01816, ABCA8, ZFHX3-AS1, ENSG00000280032, NAP1L3, PPP2R2C,
CAMSAP2, HAGH, OR7K1P, ENSG00000268992, MYPOP, CDKL1, ENSG00000283224, SERPINB8, HADHB, AL096869.3, RNU6-993P, ZNF774, KIF11, LINC01972, IGSF11, TYMP, AC000403.1, INTS6L, ENSG00000258691, ITGAL, NR2E1, CROCCP3, TBX6, LZTR1, CDH22,
ENSG00000279605, MYH9, ENSG00000256984, OXNAD1, NFE2L2, ENSG00000279106, WDR86, GLG1, SLC44A2, KHDC1, DPP7, RPL23, NEAT1, AL109976.1, PCSK5, NCR3LG1, ZNF248, ANO7, RABEP2, FILIP1, SNTA1, HJV, CDC7, RPPH1, SLC27A4,
ENSG00000272647, MARCHF8, C10orf88B, RFC2, NFIL3, AL157888.1, ENSG00000064489, HSF2, IFT74, UBE2C, CPLX2, STARD13, AL137802.2, CMC2, SIAH1, SEPTIN1, SPATA6L, ANKS3, KCNG3, AVEN, ANKRD13C, PARK7, KLF11, AGPAT5, OLMALINC,
HSPA13, STRIT1, MIF4GD-DT, HSP90B1, LOC105376944, SIKE1, ENSG00000261130, VPS72, DHPS, EPS8, MYBPC1, DUBR, PAFAH1B1, FBXO8, KHDRBS1, SFXN2, HUS1, ZNF416, LINC01524, CHAC1, SLC25A27, ENSG00000224505, ENSG00000225513, JAKMIP1-DT, CMPK1,
C19orf48P, NRARP, KMT5AP3, EFHD1, CHMP3, FAM135A-AS1, LOC122526780, ENSG00000215447, BOP1, AP001029.1, NPC2, ASAP3, ENSG00000224027, SLC6A6, BAMBI, AC103952.1, KRT8P15, AC243585.2, HDAC11, CYB5D2, TTC9, NRN1, LINC03015, ENSG00000283583, PTPRZ1,
TTC7B, CHD9, AZIN2, NDUFA2, ADHFE1, ENSG00000252211, PEBP4, ENSG00000249599, MEF2C, NRTN, LINC00200, SAMD10, PTGR3, ZNF562, ENSG00000276722, GCAT, UTRN, YRDC, RPL13AP19, AC079447.1, CCM2L, ZNF558, RNF185, AC015849.2, SLC39A1,
NCKAP5L, NELFE, R3HCC1, DAP3, ENSG00000271361, NXPH3, SWI5, PPP1R14A, AC008403.3, TAF5, MAP4K2, ALDH4A1, LAMTOR5, CDC42EP3, SS18L2, SEMA6C, PDCL3P6, TOB1, IKBKE-AS1, LINC00304, ENSG00000196951, HYOU1, LOC100422528, ENSG00000252408, CEP112,
SLC28A2-AS1, RNPEPL1, CHAF1B, MARS2, AP5Z1, CTDSP1, HACD1, PHF1, RNF225, STX8, AC009812.1, ACTR1B, ENSG00000282682, EHD4, MYD88, ENSG00000253218, AQP4-AS1, FRAS1, ARPC1B, LOC105373346, AC073046.1, UCHL5, ENSG00000283403, WWC3, MIR6797,
AL162391.1, PAX2, ENSG00000260927, ART5, KRR1, ENSG00000239911, VCF2, AC018358.1, RRAS2, CCDC68, RAB11FIP4, ENSG00000282413, RARG, AL445248.1, SLC13A5, TIRAP, LOC124900430, ZNF827, ENSG00000258082, ZNF337-AS1, MIR4767, CHMP4B, RNF157, SHF, BRCC3,
MSRB1, GATD1-DT, ZNF503-AS2, TMEM256, NR5A2, IGSF3, LRP11-AS1, AL356488.2, AC083843.2, AC079949.2, SPATS2L, DNAJC10, MPPE1, TMEM18, WASL, H2BC14, TES, PDGFA, ACIN1, MXRA7, GGT1, NDUFV1, INMT, UQCRH, SLC22A7,
ENSG00000213959, TFDP2, VPS50, BCAS4, PTPN11, VPS16, LOC100419318, DONSON, TMEM161A, CSNK2B, ACTA1, AC008875.1, ENSG00000228432, HTRA3, ASPHD2, PLCXD3, FBXL12, CGNL1, CLCC1, G6PD, RPAP1, NDUFV3, ZBTB43, ENSG00000229204, TIAL1,
ECI1, OPA1, TREH, AP000879.2, LINC02268, C11orf16, MED18, ENSG00000257433, THSD4, AC027544.2, PLEKHA5, CSNK1G2-AS1, RPL14, NPR3, ENSG00000246095, AC103702.1, ZNF428, UTP15, MAOB, ENSG00000230492, TTPAL, DLL4, ATF7IP, ANKRD13D, COMMD10,
FPGT-TNNI3K, APOC2, CCDC59, POLR2F, HSPE1-MOB4, SNORA73B, CLU, PDF, KLHL36, LBHD2, IL6R, USP54, TCP11L1, ENSG00000238225, RUNDC3B, IL12B, GJC3, SF3B5, ENSG00000220347, ADNP-AS1, MRPL14, AXL, ENSG00000283529, NCAN, GATM,
FAM168A, MYMX, SACK1D, LINC01703, ZNF789, TENT4B, HMGCLL1, AC073050.1, LRP11, ZNF808, ISL2, MTATP6P24, LAPTM4A, DDX11L5, ENSG00000253907, IQCH-AS1, VPS37D, GPX4, TIGD1, RBAK, KIF22, CXCL12, SLCO4A1, AC023347.1, NPPA-AS1,
TADA1, MSX2, C19orf81, LAMTOR1, SH3GL3, TSHZ3, TRMT9B, CNST, RPS15AP18, FXYD1, RNU1-6P, XRRA1, TBC1D8, COMMD5, CYP27B1, GATA6, ETS1, ENSG00000244239, CUL4A, USF2, NAA80, ENSG00000235338, MME, TIMM29, SDHAP4,
FTH1, SFTA2, AGXT, PDE4C, ZNF331, GUSBP5, FBXW7, BRAT1, MACF1, PLPP4, BANK1, PPFIA1, SCRN3, SCAT2, TMEM255A, KLF4, IGF2R, PPP2R5D, LEF1-AS1, NME4, MXD4, IMMP2L, LINC02352, SLC25A15, CIDEA,
Vault-3, MAP3K9, ATAD2, ZNHIT2, SUPT5H, SARM1, TMEM200A, GLO1, VIPAS39, TDH, CNGB1, CYBC1, ENSG00000267166, SHLD2, ABCA15P, KCNAB1, GRSF1, SECTM1, RPS25, LINC00327, DOK6, CHCHD2, MROH7, OSBPL5, ENSG00000255666,
MIR5707, RAI1, TAGLN2, NALF2, ENSG00000272192, UBE4A, CDKN2D, ZNF420, ZC3H15, ENSG00000235994, BICDL1, IGLV1-47, SMIM12, ENSG00000226944, AL157904.1, DNAAF3, IGLVIV-53, MORN1, C3orf52, EGFL7, ENSG00000230658, ENSG00000232406, TMEM120A, VAV3, ERCC6L2,
RNA5SP417, AC126763.1, SCGB3A1, MIR629, FRMD4A, ENSG00000258959, TMEM245, RRP7BP, ENSG00000231675, TMEM14B, ENSG00000238058, EIF3B, ENSG00000250344, DGLUCY, KIAA1143, ZBTB11, NOVA1-DT, NPW, WBP1, AL358613.2, LINC00937, SLC41A3-AS1, SMURF2, TRIM61, KCTD3,
LHX1-DT, CD44, ID2, WASHC3, ENSG00000240122, CSRNP2, ATP4B, CD27-AS1, AC124861.1, TADA3, SCN4A, TSKU-AS1, ACSL6, CNOT9, RORC, MCAM, ENSG00000215237, AC084018.2, IL15RA, HOMER2, RABGEF1, ENSG00000254854, TP53AIP1, MED10, TEX14,
TP53, PAH, ACSF3, CYP46A1, CXCL1, PLXNC1, UQCC5, PRPF4, MYO1F, AC027031.2, SNORD4A, CELSR1, TOR1A, ENSG00000227110, LMO1, SNORA17B, SCN5A, CDK5RAP2, UBE2D2, PJVK, STAG3L3, AL356859.1, ENSG00000218730, RPSAP17, ENSG00000240180,
ENSG00000259753, SLC11A2, UNKL-AS1, AC135178.4, FEM1C, ENSG00000254929, FAAP100, ENSG00000258017, TFCP2, MRPL4, ZNF394, NRIP3-DT, PCCB, ACAD9, MIR378D2HG, ACAD8, ENSG00000259522, DOCK1, AC068790.6, TWF2-DT, KCNQ1OT1, AC116025.2, SNHG17, RRBP1, ING5,
RAB44, ENSG00000256633, TBC1D24, BTNL12P, ACKR3, GM2A, LINC01852, PARD6B, STAT3, ABRAXAS2, KDM6A, RPL10AP6, SNX19, FLT1, ARFGEF1-DT, GPANK1, ENSG00000204053, SYTL4, GCLC, DNAJA3, AFG3L1P, AC087392.5, LOC317727, CACNA1A, CA5B,
ENSG00000253603, SVIP, ZNF92, ENSG00000226886, ERG28, POLI, INKA2-AS1, RCL1, DHRS7B, EHMT2, SH2D4A, INTS6, RTN4RL1, H3-3B, ENSG00000255439, ZSCAN16-AS1, CEP15, RNF24, FNDC3B, PRORP, PFKP-DT, SEC22C, AC008686.1, ENSG00000111780, MYBBP1A,
B4GALT1-AS1, THAP4, RADIL, MST1, MVK, HNRNPDL, ENSG00000235021, TNFSF13B, ATG4C, KHDC1-AS1, AMOT, YBEY, PPIL6, RRAGC-DT, RNF32, UBE2D4, SPATA4, PSMB1, ENSG00000239809, SH2D7, ENSG00000267334, CHAMP1, ESF1, BNIP1, LINC01569,
CEP131, JPH1, PALM2, AP001437.1, TRAK2, B4GALT7, RIN3, MRPL39, MARCKS, SELPLG, AC013726.1, RPL27A, TSEN15, ANKH, AC092687.1, AL138895.1, OTUD7A, SRD5A2, H2AX, CKAP5, SMC1B, AC005224.1, ENSG00000270427, ARF1, TCP11,
DDX47, MAP4K1, C22orf15, SBF2, AL355312.2, ENSG00000272869, ENO2, MARCHF4, ARMCX5-GPRASP2, HYCC1, MECR, SRSF10, LINC02980, PLXNA2, GYG2, LYSET, ENSG00000225806, FHAD1, HOMER3, LOC101927793, AL590787.1, SDHAF3, IRF9, HNRNPA1, TMEM119,
SNX24, HMOX1, ENSG00000248101, POMT2, PDPR2P, GOSR2, ZNF837, GRTP1, ENSG00000280607, LOC105370921, MTMR1, MITD1, NSRP1, MESD, GPR146, LINC02569, CRMP1, AL353593.1, NFS1, PNPLA2, ECI2, AC006449.6, THSD7B, NEDD4L, TSTD2,
SHARPIN, AC025165.4, ENSG00000259054, PRPF31, AC126175.2, SNAI3-AS1, BAG2, KCNK4-CATSPERZ, RPL7, NFU1, SMARCD3, AC006538.1, CDK10, ENSG00000229485, PPFIA3, CLPB, CCDC8, DRC9, ENSG00000228201, ENSG00000254067, MIR124-1HG, RTCB, MRPS18B, ZRANB2-DT, FOXD3,
SERINC2, ATG16L2, APOA1, ANKRD7, SFXN1, MRO, TLCD1, SYNJ2, CCDC13, GIN1, ENSG00000220804, LARS2, LETMD1, KANSL2, SLC7A3, ENSG00000182625, USP27X-DT, SLC17A5, PYROXD1, CNTN4, OSBPL9, HTR7, TNFSF14, TBL1X, FAM91A1,
ENSG00000255864, CAP1P2, HCFC2, ZNF737, FTCD, MDM2, ENSG00000205622, FOXP4-AS1, CSNK1G1, PIERCE1, ENSG00000157306, NOB1, LINC01876, MED17, BET1L, RPL10P15, TRA2B, MRPL44, COG4, ZFAND3-DT, WIZ, ENSG00000258469, GLB1, SZRD1, GABRQ,
NNT, TBXT, CORO7-PAM16, AC022167.2, GGCTP1, ZNF232, HOXD10, MLLT1, EXOC6B, CDC40, AC007308.1, PRLHR, ENSG00000261471, PTBP3, SLC4A4, JPT2, TMEM267, ENSG00000249249, AKAP2, ITGAV, UBE2D1, USP53, ENSG00000255121, C1orf116, NME1,
YPEL3-DT, MIR4525, KRT18P37, ACBD4, P2RY6, ZNF652, MPHOSPH10P1, ZNRF3, SGF29, TSGA10, RCBTB1, AL034548.1, ANKRD54, ANTXR1, CSK, MRPL19, MLLT6, AC092068.2, AC004908.2, AC007950.2, SYS1, POGK, TMEM164, PLA2G4E-AS1, MUTYH,
APPL1, EPHB3, KLK4, LYRM7, ZNF844, PPP1R3B, CENPF, ST6GAL1, AC131235.3, ADAMTSL5, OPA3, GNB2, ETFRF1, MAGIX, SNORA57, ENSG00000275948, LRP5L, HYAL3, TXNDC17, KIAA1958, SUGT1P4-STRA6LP-CCDC180, SUGCT, ENSG00000236519, MRPL57, CITED1,
SNX29, PHTF1, ADD3-AS1, GPR3, LINC00881, NRL, OXLD1, PTPRH, TAFA2, ENTPD2, PDZK1, MTSS2, MOB1A, CD44-DT, GPRC5D-AS1, HRC, S1PR5, CCNA2, ZNF32, RNF152, KRT18P56, ISOC1, ZNRD2, HMGB3, ZNF767P,
C11orf65, MYL12-AS1, TMF1, TMEM92, LOC101928401, HS1BP3, ENSG00000280194, STXBP1, ENSG00000272162, CNDP2, CDK12, LRPAP1, AC144836.1, RIBC1, NCSTN, ZFP36, CENPS-CORT, NT5C3A, SPTBN2, ZNF526, ENSG00000230641, CCDC106, ENSG00000254732, TUFT1, SAFB2,
SDCBP, ENSG00000271581, STRADA, NABP1, GRB14, RFK, IGLV2-8, AC078852.2, TMEM184A, SOCS3, H3C5P, AGTR1, PAK6-AS1, ENSG00000279488, NDST1, BRF1, RN7SK, TSEN54, TMEM38B, NHEJ1, C2orf42, ABCC8, PRAMENP, IRF5, PELI3,
ENSG00000247228, SPOP, ABCC3, ENSG00000214826, ARPC3, ENSG00000226864, NLRC5, CNGA3, AC024267.6, ADGRL1-AS1, ARIH2, ENSG00000272139, VSTM2L, RASSF6, DR1, ULK2, GCHFR, LOC105372295, BMAL1, MRPS9, AC009955.2, KIF1C, CEP170B, TSPOAP1, FAM131B-AS2,
BFAR, RBIS, WFDC3, CEBPD, RBM12B, PARP8, AC019254.2, TTC16, PRKCE, CAGE1, CIRBP-AS1, BAP1, TMEM182, RNU5E-6P, CUL4B, CLMB, NDUFC2-KCTD14, CD99P1, CNOT6, ENSG00000259717, AC100791.2, TSPYL1, SLC7A1, SDC3, ATP13A1,
MGAT2, THAP6, NPEPPSP1, TAT-AS1, VPS53, TMEM259, LOC105371762, UBXN2A, TMCC3, LOC102724087, DGAT1, MYO18A, IMPDH1, TNFSF9, AC004466.2, GLRB, AL451007.2, LINC00491, LEMD1-DT, HMGN1, PLAAT3, TRIAP1, TSPYL2, AC069148.1, MIR1224,
RNF182, STAM, PRELID3BP5, MPZL2, ATP6V0D1-DT, VPS35L, CCNO-DT, GBA2, BMS1, TMEM138, FLII, PRADC1, TMEM40, TTLL13, ITGAX, ENSG00000272523, ENSG00000258665, GBX2-AS1, TMEM135, ENSG00000224897, CTDP1, LY6E, AL353771.1, ENSG00000266086, ENSG00000213080,
ENSG00000186448, ZNF765, KDM5A, RBM28, SLC22A5, MTCL3, PTGES3L, L3MBTL3, LINC02259, RNF114, COPS3, CIC, ENSG00000224235, NDST3, KIF17, CPSF7, MIR6768, ENSG00000261691, TRIQK, GET4, DNAJB6, MORC2, ZZEF1, ENSG00000255441, DCBLD1,
FAM86B3P, PHOX2B-AS1, SCARNA16, MSH4, AP5B1, AC092920.1, VAMP1, PEX11B, TGOLN2, RABGAP1L, ZNF446, ACOT13, EPPK1, DEFB123, PRDM4, PAX5, XPO6, ZNF561, ICMT-DT, ENSG00000272752, HERPUD2-AS1, TRIB2, PPP1R12B, EARS2, SIRT7,
AGPAT2, AP000944.1, GUSBP1, UPF1, LIFR-AS1, CD320, ENSG00000250282, SAP30, CIAO2B, AC008622.2, ENSG00000230084, ZNF367, ELAPOR2, TTLL1, DSCC1, ENSG00000224195, GARS1, CLCN2, ENSG00000255909, JUP, DCP1B, SARAF, NCK1-DT, AC019103.1, WDR4,
IFIH1, DCP1A, GBX1, AL358115.1, OTUD5, BMP4, CBX7, KDELR2, JCAD, GSN, EHD2, F2RL3, SH2D4B, KLC2, ENSG00000237499, SLC12A4, RRP36, PRR5L, TMED2, UBB, RFPL4B, GPAT3, RNASEH1, IER5, ROBO1,
AL136141.1, SYVN1, ARIH2OS, IRS1, PCNX1, BAZ2B, AP5S1, DENND4A, MIR5696, RPL8, SNORA48, MSANTD2-AS1, SFT2D1, CILP2, ZSCAN2, ENSG00000225770, RYK, TEFM, ENSG00000270976, HK2, CRIM1-DT, ZNF324B, ADSS1, TUBGCP2, NISCH,
AC108676.1, CSPG4, ARPC2, KHDC3L, POLA2, NCAPH2, VANGL2, RBM11, NXPH1, RELB, MTIF2, APBA1, LINC02963, STXBP6, CSNK2A1, LINC00540, FMR1-AS1, C10orf95-AS1, ANKRD45, SELENON, INHBE, ENSG00000254692, FAM117A, LOC107986400, TCF7,
AC099508.1, LOC100130612, GALT, SMG7, TMEM105, FLCN, ZNF121, MYLIP, RPL36P12, ZNF468, TBL1XR1, CLDN1, WDR12, ENSG00000255182, ZNF8, ENSG00000248817, ARTN, NIFKP1, LINC01448, AC104389.5, STARD7, ZC4H2, TOMM22, EWSR1, SDHAF2,
TOM1L1, MEMO1, ADAM17, RAD9B, ATP8A2, RNF139, SLMAP, PRR29-AS1, DUSP13B, ITGA1, ENSG00000260404, ZBED5, ENSG00000228616, GOLGA3, AC025283.2, ASCC3, PPP2R1A, ENSG00000224614, SURF1, AMDHD1, PPP1R3C, LOC124902453, DISC1, ZNF646, TMEM129,
PHC2, ENSG00000248334, AC008878.3, APCDD1, FAM86C1P, LOC100419713, MAPKAPK3, HIPK3, AL354836.1, BIVM, OSBPL11, DEPDC1, TRMT10B, TRMT10A, EEF1AKMT1, LINC01505, CBLL1, ADCY6, ZMYM3, NUSAP1, XPA, WDR55, WDR77, PLD6, TEDC2-AS1,
PET100, ENSG00000260519, LRRTM1, PATL2, PPOX, ENSG00000256073, LRP10, ZNF585B, ERCC1, CTDSP2, NDUFB2-AS1, RNU6-1028P, UROD, ENSG00000279322, FBLN1, CCNT1, CEMIP, CLASRP, AC092120.1, MAPRE1, FGA, NDUFA5, F8, RPL19, LOC124904411,
TRIM52, TULP4, SEC61G, RPUSD2, SERAC1, NFE4, TWNK, MYEOV, RBM8A, ST13, ULBP2, RANBP10, AL449266.1, ENSG00000233347, FADS2, INTS6-AS1, PRRC1, PEX3, LMO4, AFF1, PFN1, WDR73, PDCD2P1, RBM43, ENSG00000271397,
PATZ1, ENSG00000260249, PLD2, ECRG4, AP001160.3, STAM-DT, AL161937.1, ENSG00000267140, GFI1, SCRT2, ADGRG1, KNL1, RNU6-437P, RNVU1-27, TSPYL4, ENSG00000254483, ACSBG2, ABHD8, ERLN, AP1G1, RDM1P5, BARX2, ENSG00000258653, PIPOX, ENSG00000213888,
ENSG00000235910, LINC00960, ENTREP2, AC010325.2, FSAF1, TNNI3, CDCA4, ZNF652-AS1, COX18, GNA12, RABGAP1L-DT, LINC02096, RAB9A, SH3GL2, AC092119.3, TTLL4, COMMD7, SSH2, BRI3, AL590714.1, PLA2G4D, ARAP2, MTHFD2L, C19orf73, SYNE2,
ENSG00000244265, AUP1, DPY19L3, LMNA, LRGUK, SDCBP2-AS1, MICA, FOXF2, PPP6R1, C3orf38, H2BC4, H4C8, LINC00939, CSNK1E, ZNF814, HRK, KBTBD6, MYT1L, ARFGAP2, CSTF2, LINC01285, FBF1, IBA57-DT, C1D, ENSG00000269514,
SNHG12, TMT1A, NUTM2B-AS1, ZNF230-DT, SNHG15, AL160313.1, ZNF473, AL049874.3, LRRD1, LINC01431, ENSG00000186301, INO80E, WAPL-DT, ENSG00000264575, WWC2, KMT5B, RNVU1-31, CD93, SNRPF-DT, TBX3, ENSG00000247735, ENSG00000273571, CFTR, MAEL, SLC2A8,
AFAP1L1, SLC61A1, REXO1, TM7SF3, CNOT8, ENSG00000225165, PRKCI, ENSG00000264970, ONECUT2, ZFP69, DCTN4, GPR85, AUNIP, AC108865.1, PRRC2C, RNU1-5P, MRPS16, ENSG00000250316, SANBR, PIM3, CDCA5, TMCC1-DT, EGFLAM, DCTN3, CFLAR,
ZNF770, DPP3, SSH3, MIR3143, STAG3L5P, PAIP2, ENSG00000266202, SLC38A2-AS1, ZNF891, ENSG00000273047, ENSG00000204872, LINC01359, ENSG00000256100, H2AC8, RNU6-1215P, AL592071.1, COL6A1, ACAP1, PLXNB3, TPM4, FAM171B, CTAGE14P, ENSG00000233008, LOC105372430, NEXN,
EMX2, UBIAD1, AL117335.1, EXTL1, GABARAPL2, ZNF280D, AC022509.3, ATP6V1B1-AS1, ENG, METTL21A, RCN1, GNS, LRWD1, AMHR2, UTP3, SLC22A15, NOC3L, EIF2AK4, CCN1, ZNF547, TSPY26P, LOC124904917, BRD1, ARHGAP29-AS1, FBXO34-AS1,
ARRB1, ENSG00000253395, AC011498.1, ENSG00000175730, RAD21L1, RASL10B, ZBTB18, AQP10, CPEB3, LPGAT1, ENSG00000277072, CALR3, FAM167A, GDAP1L1, GATAD2B, PSMA7, RDH14, RPL23AP79, AARSD1, IGLC1, BAZ1A, ZNF704, ENSG00000219532, FGD5P1, LINC00857,
ENSG00000224358, ENSG00000245281, ACSL6-AS1, ZNF70, ENSG00000255568, LRRC37A3, PDZK1IP1, PLIN2, TERF1, POLE4, ZFPM1, ZDHHC7, CLUL1, ROR2, PDCD6, TIMM23B, VAX2, SLC5A11, IL11RA, ENSG00000259826, AC133919.2, TIMCC, MSH2, TAL1, ENSG00000225511,
ACSS1, ENSG00000266013, KIAA1586, TBCEL, STXBP3, SUPV3L1, AC139149.1, FAAP24, RREB1, FHL1P1, LINS1, CCDC69, TBR1, AP1M2, FADS1, CPNE2, TRPV2, LOC124904890, H2BC8, AC005387.2, ENSG00000283142, LOC105370024, LY6G6D, ENSG00000260874, SNRPA1,
ENSG00000214330, FAM86EP, ENSG00000213999, AC018761.3, HSD17B14, SRGAP2B, ENSG00000230612, ZNF169, LINC00680, HTATIP2, AC009163.7, TENM3, ZFAND4, WNT1, ENSG00000279579, ENSG00000259171, ACVR2B, DSCR4, MPZL1, ENSG00000281937, SLC35E1, RSPH4A, GABARAPL1, ATMIN, LOC100421658,
LY6S-AS1, AC115618.1, ENSG00000259319, GARNL3, ENSG00000205794, KBTBD11-OT1, SRSF1, MTMR12, ENSG00000271109, TRAPPC4, PAIP2B, RP9, RAD51C, CASP9, SEC24B, CSPP1, GHR, MAN1C1, SETD5, ADPRH, ENSG00000224441, INTS4, MIR3142HG, AC010198.1, MIR1244-3,
RPAIN, PKD2L2, F10, ENSG00000230992, MBTPS1, AC061709.2, DPF1, MORN3, ENSG00000267422, NEURL4, DPP9, ENSG00000279610, SLC25A11, FAM163A, ENSG00000233854, PTK6, PHF13, AMMECR1, MIR378A, ENSG00000224807, DCAF6, PLEKHA1, DOCK8, HSPA1B, TRAPPC6B,
MTRF1LP1, AMD1, LOC124900275, SLITRK3, DOCK9, LOC101927609, ENSG00000278144, KLHL29, ENSG00000282836, DEAF1, RGMB-AS1, PGGHG, TIMM22, ENSG00000276784, RAB5B, NRROS, SLC25A44, MCOLN3, TYSND1, PRKCH, TMEM64, FAM89B, ZNF140, DNAJC25-GNG10, MTR,
C1orf220, CST9, ZDHHC22, TLCD3B, COPE, NRG1-IT1, ACTR10, ZNF215, TUBB3, PAPOLG, ACKR2, DBNL, POLG-DT, GDI2, TLK1, SRD5A3, TERLR1, IPCEF1, ADIPOR2, DOCK11, ENSG00000275944, UNC93B1, RHEB, ROCK1P1, ARNT2-DT,
ENSG00000261431, ENSG00000273084, C2orf69, ENSG00000231793, CPNE8, SLC36A1, EEF2K, USP8, MKNK2, POU4F1, AL121944.1, MCMBP, TRPC6P5, GPX3, ENSG00000233797, TEDC2, AC097724.1, NEK3, L3MBTL1, DEPTOR, PLVAP, CDC42SE2, HMGA2, ZFAND2A, RPS6KB2,
SLC25A37, ITGB1BP1, GORAB-AS1, AC009118.2, CADM2, ARHGAP45, CCDC86, RBM27, ZNF658, JAG1, LRRC8C, DCUN1D5, SLC25A36, ALOX15, LOC124904154, MID2, ZNF433-AS1, ITPKA, ENSG00000280186, SCG5, C19orf53, CHTF8, ENSG00000229931, DDX50, PGAP6,
SLC26A11, FOXJ2, TTLL12, PPAN-P2RY11, RYR3-DT, KCNMB4, RAPGEF3, AL138831.2, FZR1, AP2M1, NPAS3, ADGRE2, CBLN2, KDM5D, MTX1, SLIT2, RAB32, SETBP1, EIF2S2, POM121C, RNPS1, AGAP3, ZNF879, EFNB2, SPRY2,
GRPEL1, USP1, ENSG00000267740, CRYAB, AC106782.5, EIF3F, FAM86GP, TP53I3, FKTN, ENSG00000255198, RSBN1, EIF1B, OFD1, SLC25A5, SEPTIN4, SLC7A5, TSPEAR, ENSG00000227540, GAB2, GOLGA2P9, ZNF252P, ZNF585A, DNTTIP1, SLC25A26, CLDN12,
GPALPP1, ENSG00000269181, SRCIN1, NR0B2, TGFA, SLC12A5-AS1, PCP4, SNORA16A, KNTC1, NAALAD2, ENSG00000232486, ABCC12, ENSG00000279708, AMOTL2, MICAL1, ENSG00000219294, UBE2B, RPS13, ENSG00000280163, LOC124901619, ZNF542P, DET1, ERF, KRT80, CCDC71,
LIPT2, ENSG00000232788, AC022916.1, CES2, AC254633.1, TTC9-DT, GNA14, ABHD2, SGPP1, MGST1, YWHAQ, PARP4, SKP2, LOC107984399, MTRF1L, TIFA, DLGAP1-AS6, UPF3A, LOC112267969, AC002480.4, SLC18B1, FGF18, LOC105370802, GLIS3, ENSG00000273724,
CARNMT1, AC007405.2, MACROH2A1, LYRM4, MBD4, PMVK, AC005920.1, E2F4, MDK, ENSG00000249846, TNS2, ENSG00000249650, PRNP, KDM3A, UFD1, EIF4EBP3, ZNF20, NOP14, BLOC1S2, SPMIP8, PCSK7, NCOA7-AS1, SMIM26, WASHC5, AC002470.1,
BMPR1A, ENSG00000214145, EIF2AK1, CRACDL, CKAP2L, NBR1, TIMM21, PIK3CA-DT, JTB, CHRDL2, ENSG00000267148, RPL3, ETFBKMT, ENSG00000272502, NAGA, PHKB, ZNF518A, PIGT, RALY, PRKRA, REPS2, SCRIB, DUX4L17, DAB1, IKZF4,
CARD19, MYO3A, ENSG00000230022, TTC33, LOC100129422, FOXK1, COL9A2, TNFSF12, LINC01011, TERB1, CAPN1-AS1, SNRPE, RNF144B, AP4M1, MDFIC, INTS7, MIR4512, ENSG00000259434, RNA5SP146, COMMD8, MIR2276, ENSG00000230647, ADAP2, SETD6, AL161785.3,
C10orf90, RGS11, GREB1, ARHGAP30, AC134043.2, CCDC51, VSIR, ZNF286B, PLXND1, ENSG00000231187, NAPG, SPOUT1, S100B, NKAPP1, DIP2C, LOC107985020, PLEKHO1, CMTR2, PIR, TRIP10, PLSCR2, PXDN, SPATA13, FBXL20, ZNF680,
RSBN1L, CAVIN1, FGD2, ENSG00000277524, EIF4G1, CYP51A1, ZNF706, RESF1, ABHD1, AF129408.1, DCAF4L2, ETV5, TMPRSS11F, FNBP1L, KRCC1, USP12, GNA15, PA2G4, N4BP1, CIB2, UBA1, MYO1B, ATP2C1, EEF1E1, CAMKK1,
ENSG00000133961, HTR1E, GNAT1, EIF2B3, FBLIM1, SAMHD1, PLCG1, PARD6G, GAN, RPS2P54, DIO3OS, EMC7, COX4I1, MPG, TMED1, IPMK, RPAP3, PFDN2, DRAM1, LOC101929657, RRAD, ANO3, B4GALT1, DNAJC24, HES1,
ENSG00000215311, ENSG00000266904, NSDHL, POLB, ADAM11, GOT2, PCGF2, AL360268.1, MAP3K21, LINC01864, NUP43, SMPD1, MAP3K8, RNU2-2, ASF1B, SLC38A9, FKBP4, DAGLA, TMEM178B, SEPTIN9-DT, ICAM4-AS1, AMIGO1, CATIP, CPSF4, RSPRY1,
PLEKHM2, OPLAH, PRPF40A, CYP26A1, GSX1, PLXNA1, CLK4, NR4A2, MYOM2, CCDC175, CROT, ZNF283, VPS37B, CCDC47, SLC7A9, PLIN4, MIMS2, ECE1, CTNNA2, PPP1R14B, SGCB, DDX39B, MBTPS2, KDM7A-DT, DUSP9,
PTPN1, SDR39U1, ENSG00000248780, TRAF4, ZNF75A, ENSG00000220660, SEPTIN7P13, RNFT2, ENSG00000217862, RN7SL598P, HBEGF, ENSG00000281010, AC112176.1, PRH1-PRR4, MED22, UBOX5, GNG5B, LNCTAM34A, NRGN, PIM2, TMEM132C, CCDC6, QRFPR, ZNF444, TEX26-AS1,
SQSTM1, ENSG00000232104, AC064807.3, USP47, ENSG00000261485, MIR3180-4, SLC25A25, ENSG00000280331, BOLA3, RNF145, GTPBP4, TPRA1, NMD3, CBX5, SNX16, ACSS2, AC019118.2, MTLN, CBX2, AL355482.1, STT3A-AS1, WDR81, BAHCC1, ENSG00000280233, PPP1R16B,
PRKACA, POLD2, C6orf141, ZNF761, AC125494.1, MAP4K3, AC105275.2, C1orf174, MYF5, ASPG, EPHA5-AS1, AC012507.3, ENSG00000231294, TUT4, CENPL, LINC02774, POLR2K, RNF123, LRRC26, LSP1, NFIA, ENSG00000220267, ZNF25-DT, ENKD1, TRPM6,
ZNF341-AS1, IFT70A, PSMD9, AMZ2, QTRT1, TNFAIP2, RYR3, SYNPO2, NFX1, WASH3P, H1-2, ENSG00000258655, MAP2K5, GID4, CCT2, POGLUT1, RIOX2, DDX19A, EBLN3P, ABCD2, ADRA2C, RNU4-1, ISCA2, GPRC5A, ENSG00000203761,
NPRL3, SAMD4A, ENSG00000230258, ADAD2-AS1, TRIOBP, SUPT6H, ZCCHC17, THRA, EFR3A, ZMYM6, MROH6, DUX4L33, MAF1, ENSG00000215586, GCSH, RPS10, IL12A, NUP54, OLA1, FABP5P3, ACP4, PRRX2-AS1, BABAM1, GLDC, SLC22A3,
ZC2HC1C, KLK6, MYL12A, SCAI, ENSG00000227621, ENSG00000253329, TYW2, ENSG00000235013, SLC1A4, AC017104.1, LIF-AS2, CHD4, FZD8, CFAP99, HILPDA, PRICKLE1, PYM1, ENSG00000269107, LBX1-AS1, CYBA, FTSJ1, SNAPC3, TKFC, PCYOX1L, LPAR5,
AC103724.3, CNKSR1, SPRED3, AC092803.1, H2BC5, LINC02674, FKBP10, PDLIM2, DDIT4, NRBP2, SNF8, LRRC71, ENSG00000255966, HHAT, MIR1258, GSK3B-DT, ZNF516, MYOZ3, AC018553.2, ENSG00000239828, TOMM34, ANKDD1A, GPR6, KIRREL3-AS3, TMEM131L,
HES7, CALY, SLC7A11, ENSG00000248015, STYXL1, KHNYN, GNRHR2, PFKFB3, HNRNPUL2-BSCL2, RAB11FIP1, NOL12, HYKK, CCDC17, C9orf72, AL691459.1, CHST9, ARHGEF6, KLK8, SLU7, CENPH, HNRNPH1, CDIPT, MYCNOS, HEY2-AS1, MIR548AL,
LOC124903567, SOWAHB, RNU1-47P, IMPACT, AC121757.1, SLC16A2, CELF5, ENSG00000260219, PTDSS1, CCND1, ENSG00000224806, TP53TG1, GUSB, SPIN3, CHPF, INTS6L-AS1, HEBP2, PCAT7, ZNF878, AC009061.1, ENSG00000282527, SNORD83B, ENSG00000257635, MIR1227, ENSG00000249738
